Therapeutic Target Database, literature-reported target

Drugs by highest clinical status
Terminated: Reveromycin A (inhibitor)

Function: Catalyzes the specific attachment of an amino acid to its cognate tRNA in a 2 step reaction: the amino acid (AA) is first activated by ATP to form AA-AMP and then transferred to the acceptor end of the tRNA.
EC number: EC 6.1.1.5
Class: Carbon-oxygen ligase
Synonyms: Isoleucine--tRNA ligase, cytoplasmic; Isoleucine--tRNA ligase; IleRS; IRS
Gene: IARS
Target: Isoleucyl-tRNA synthetase (IARS)
